microRNA set: positive regulation of sprouting angiogenesis (GO:1903672)
Species: Homo sapiens
Database: miEAA, GO Annotations mature

microRNAs (7):
- hsa-miR-1-3p
- hsa-miR-125a-5p
- hsa-miR-30b-5p
- hsa-miR-1224-5p
- hsa-miR-126-3p
- hsa-miR-92a-3p
- hsa-miR-31-5p
